GO term: cell junction assembly
Species: Rattus norvegicus
Database: Gene Ontology annotations
Description: A cellular process that results in the aggregation, arrangement and bonding together of a set of components to form a cell junction.
Identifier: GO:0034329
Parent terms: is a cellular component assembly; is a cell junction organization
Child terms with annotated genes: cell-cell junction assembly (109); cell-substrate junction assembly (43); synapse assembly (129)
Aspect: biological process
Evidence codes: IEA electronic annotation; ISO sequence orthology; ISS sequence or structural similarity

Genes annotated directly (7):
- Grhl2 (grainyhead-like transcription factor 2): involved in, ISO
- Cldn19 (claudin 19): involved in, IEA; ISO
- Ophn1 (oligophrenin 1): involved in, ISS; IEA; ISO
- Ahi1 (Abelson helper integration site 1): involved in, ISO
- Tln1 (talin 1): involved in, IEA
- Cldn3 (claudin 3): involved in, IEA; ISO
- Tln2 (talin 2): involved in, IEA

Genes annotated directly: involved in, ISS; ISO (6):
Capza1, Myo9a, Cdc42, Rhoa, Sh3bp1, Vmp1

Further genes annotated to more specific terms (268):
Cntnap2, Efhc2, Plxna4, Dsg2, Dag1, Lsr, Ptprd, Ston1, Ntrk3, Cgnl1, Cacna1a, Ajuba, Dbnl, Crkl, Esam, App, Dsg3, Plxnb1, Frmpd2, Cdh3, Pclo, Slitrk3, Dlg1, Gabra1, Flot1,
Bcr, C1ql2, Actg1l1, Cdk5, Cldn1, Cdh9, Fscn1, Gpm6a, C1ql3, Lrit3, Afdn, Zdhhc2, Elfn1, Srgap2, Gabrg2, Gja5, Cadm1, Pkp1, Fgf13, Rab13, Slc39a9, Itga2, Cldn6, Ache, Nptn,
Flrt3, Nlgn1, Gabra2, Agrn, Erbb4, Mecp2, Dsc2, Drd1, Actn2, Pmp22, Nrxn1, Cdh7, Jam3, Gnpat, Ntng2, Arl2, Efnb2, Clstn3, Hipk1, Bcl2, Abi2, Fbf1, Pdcd6ip, Plxnd1, Rcc2,
Fermt2, Mtdh, Nptx1, Gabra3, Tspan11, Plxnb2, Cbln4, Ank2, Fer, Cdh15, Kcnj8, Zdhhc12, Gja1, Peak1, Dsc1, Slitrk6, Bdnf, Ptpro, Kirrel3, Col17a1, Cttn, Tjp1, Slc25a46, Ephb2, Plec,
Pecam1, Cdh18, Cdh24, Nrg3, Itgb3, Ptk2b, Gabrb2, Cdh10, Fbxo45, Actn4, Pdpk1, Cdh12, Smad7, Ugt8, Efnb1, Trpv4, Gabrb3, Dlg5, Marveld2, Pcdh17, Dlc1, Pip5k1a, Cntnap1, Rhod, Cgn,
Thy1, Erc2, Itgb1, Src, Patj, Ect2, Gjc1, Pak2, Nrxn3, Grm6, Nr1h4, Cdh2, Rhoc, Gja10, Actn1, Nrg1, Marveld3, Lgi2, Crk, Rhpn1, Ptprs, Cldn18, Zfp703, Pten, Shank2,
Micall2, Lin7b, Large1, Ildr1, Fkrp, Gabrg1, Npas4, Nlgn3, Pkn2, Jup, Fn1, Mdga1, Rab29, Slitrk1, Farp1, Adgrl2, Cdh5, Akap5, Tbcd, Actg1, Myo6, Cdh22, Epb41l3, Cdh17, Pxn,
Adgrf1, Cldn11, Mpdz, Gjb2, Adgrl3, Lamc1, Il1rapl1, Prkca, Gjd3, Srf, Cd9, Cldn5, Gabra4, Sdk1, Nfasc, Bsn, Cdh11, Glra2, Tesk2, Mpp7, Dock7, Cdh20, Ctnna1, Gabra5, Dsc3,
Dvl1, Map1b, Reln, Slc32a1, Vcl, Flcn, Add2, Lrp4, Traf6, Plxna3, Itgb4, Cdh6, Cdh8, Plxna2, Nrxn2, Pkp4, Arhgap6, Dscam, Lama3, Nphs1, Ptprk, Gria1, Taok2, Thsd1, Dst,
Pdgfb, Hapln4, Magi2, Sdk2, Pkp3, Plxnb3, Mapt, Itga5, Caprin1, Ocln, Ramp2, Ctnnb1, Wnt11, Csmd2, Egflam, Shank3, Actb, Cdh13, Pof1b, Sorbs1, Coro2b, Fzd5, Gabrg3, Sdcbp, Nlgn2,
Gabre, Hdac7, Gjb6, Drd2, Tns1, Wdr1, Clstn2, Grid2, Cdh1, Clmp, Whamm, Lrrc4, Pard3, Gphn, Cntn5, Pkp2, Actn3, Gabra6
